Organism: Mus musculus
Source: MSigDB 2026.2.Mm, GO biological process

Members (18):
- Arg1 (arginase, liver)
- Arid5a (AT-rich interaction domain 5A)
- Cd81 (CD81 antigen)
- Dennd1b (DENN domain containing 1B)
- Gata3 (GATA binding protein 3)
- Ifnb1 (interferon beta 1, fibroblast)
- Il18 (interleukin 18)
- Il18r1 (interleukin 18 receptor 1)
- Il1b (interleukin 1 beta)
- Il1r1 (interleukin 1 receptor, type I)
- Il4 (interleukin 4)
- Il6 (interleukin 6)
- Nlrp3 (NLR family, pyrin domain containing 3)
- Prkcz (protein kinase C, zeta)
- Rsad2 (radical S-adenosyl methionine domain containing 2)
- Slamf1 (signaling lymphocytic activation molecule family member 1)
- Tbx21 (T-box 21)
- Xcl1 (chemokine (C motif) ligand 1)

Set: GOBP_CD4_POSITIVE_ALPHA_BETA_T_CELL_CYTOKINE_PRODUCTION
CD4-positive, alpha-beta T cell cytokine production
Exact source: GO:0035743
